# L-glucuronate reductase activity

Organism: Bos taurus
Source: Gene Ontology annotations
Aspect: molecular function
Evidence codes: IEA electronic annotation; ISS sequence or structural similarity

Catalysis of the reaction: L-gulonate + NADP+ = D-glucuronate + H+ + NADPH.

Genes annotated directly (2):
- AKR1A1 (aldo-keto reductase family 1 member A1): enables, IEA; ISS
- AKR1B1 (aldo-keto reductase family 1, member B1 (aldose reductase)): enables, IEA

Identifier: GO:0047939
Synonyms: glucuronate reductase activity
Parent terms: is a oxidoreductase activity, acting on the CH-OH group of donors, NAD or NADP as acceptor
